Organism: Caenorhabditis elegans
Source: WormBase anatomy annotations

Genes expressed here (51):
- zfh-2 (Zinc Finger and Homeobox;Zinc finger homeobox protein 4;Zinc finger protein): WBPaper00060123 | enriched, WBPaper00061340; WBPaper00065841
- daf-1 (Cell surface receptor daf-1): WBPaper00004282
- sox-2 (HMG box domain-containing protein;Transcription factor sox-2): WBPaper00047042; WBPaper00048517 | enriched, WBPaper00061340; WBPaper00065841
- pnc-1 (nicotinamidase): WBPaper00045161
- lys-1 (Lysozyme-like protein 1): WBPaper00005382
- nlp-41 (Neuropeptide-Like Protein): enriched, WBPaper00061651; WBPaper00065841
- egl-4 (cGMP-dependent protein kinase;cGMP-dependent protein kinase egl-4): WBPaper00005621
- ref-2 (Zinc finger transcription factor ref-2): WBPaper00053165 | enriched, WBPaper00061340; WBPaper00065841
- elp-1 (Echinoderm microtubule-associated protein-like elp-1;HELP domain-containing protein): WBPaper00032363
- oig-1 (Immunoglobulin domain-containing protein oig-1): enriched, WBPaper00065841 | uncertain
- nfyb-1 (Nuclear transcription factor Y subunit nfyb-1): WBPaper00064848
- srab-12 (Serpentine Receptor, class AB (class A-like)): WBPaper00024667 | enriched, WBPaper00065841
- kpc-1 (Furin-like protease kpc-1): WBPaper00044031
- aqp-6 (Aquaporin): WBPaper00029039 | enriched, WBPaper00061340; WBPaper00065841
- ceh-43 (Homeobox domain-containing protein;Homeobox protein ceh-43): WBPaper00060123 | enriched, WBPaper00065841
- deg-3 (Acetylcholine receptor subunit alpha-type deg-3): WBPaper00002167
- che-2 (WD_REPEATS_REGION domain-containing protein): WBPaper00003761 | enriched, WBPaper00061340
- eat-4 (Major facilitator superfamily (MFS) profile domain-containing protein;putative vesicular glutamate transporter eat-4): WBPaper00044482; WBPaper00060815; WBPaper00064848 | enriched, WBPaper00061340; WBPaper00065841
- nlp-11 (Neuropeptide-like peptide 11): WBPaper00004975
- acc-2 (Acetylcholine-gated chloride channel subunit acc-2): WBPaper00060815
- nlp-6 (Neuropeptide-Like Protein): WBPaper00004975 | enriched, WBPaper00061340
- arrd-4 (Arrestin C-terminal-like domain-containing protein): WBPaper00060815
- egl-43 (Zinc finger protein egl-43): WBPaper00003422
- unc-8 (Degenerin unc-8): WBPaper00064848 | enriched, WBPaper00061340; WBPaper00065841
- eat-20 (Abnormal pharyngeal pumping eat-20): WBPaper00003907
- nmgp-1 (Neuronal Membrane GlycoProtein): WBPaper00062210
- exc-7 (RRM domain-containing protein): WBPaper00058767 | enriched, WBPaper00061340
- unc-47 (Vesicular GABA transporter): uncertain, WBPaper00050266
- unc-7 (Innexin;Innexin unc-7): WBPaper00034741
- lin-41 (Protein lin-41): WBPaper00061922
- Y105C5B.17 (SCP domain-containing protein): enriched, WBPaper00061651; WBPaper00065841
- ttll-11 (Tubulin polyglutamylase ttll-11): WBPaper00053343
- sax-7 (Fibronectin type-III domain-containing protein;Neuroglian): uncertain
- unc-9 (Innexin;Innexin unc-9): WBPaper00034741
- ceh-48 (One cut domain family member): WBPaper00060123 | enriched, WBPaper00061340
- flp-3 (TPLGTMRF-amide): WBPaper00003889; WBPaper00024197; WBPaper00060815; 2 more | enriched, WBPaper00061340; WBPaper00061651; WBPaper00065841
- agr-1 (Agrin): WBPaper00030960 | enriched, WBPaper00061340; WBPaper00061651; WBPaper00065841
- glna-3 (Putative glutaminase 3): enriched, WBPaper00061340; WBPaper00061651
- top-1 (DNA topoisomerase 1): WBPaper00040927
- trp-4 (Ion transport domain-containing protein): WBPaper00060815 | enriched, WBPaper00061340
- inx-12 (Innexin-12): WBPaper00034741
- nfya-1 (Nuclear transcription factor Y subunit nfya-1): WBPaper00064848
- tpan-1 (Antitoxin): enriched, WBPaper00061340; WBPaper00061651
- mapk-15 (Mitogen-activated protein kinase 15): WBPaper00051560 | enriched, WBPaper00061340; WBPaper00065841
- ceh-32 (Homeobox protein ceh-32): WBPaper00060123 | enriched, WBPaper00061340; WBPaper00061651; WBPaper00065841
- tcl-2 (T-cell defective protein 2): WBPaper00005832
- deg-1 (Degenerin deg-1): WBPaper00002711 | enriched, WBPaper00061340; WBPaper00065841
- D2007.2 (MSP domain-containing protein;Major sperm protein): enriched, WBPaper00061340; WBPaper00061651
- trpa-1 (Ion transport domain-containing protein;Transient receptor potential cation channel subfamily A member 1 homolog): WBPaper00029313
- osm-6 (Intraflagellar transport protein 52 C-terminal domain-containing protein): WBPaper00002980 | enriched, WBPaper00061340; WBPaper00065841
- lgc-55 (Ligand-Gated ion Channel): WBPaper00033406 | enriched, WBPaper00065841

Genes expressed here: WBPaper00060123 (12):
- ceh-100 (Homeobox domain-containing protein)
- ceh-18 (Homeobox protein ceh-18;POU domain protein)
- ceh-21 (Homeobox protein ceh-21)
- ceh-30 (Homeobox protein ceh-30)
- ceh-38 (Homeobox protein ceh-38;One cut domain family member)
- ceh-39 (Homeobox protein ceh-39)
- ceh-41 (Homeobox domain-containing protein)
- ceh-44 (Homeobox protein cut-like ceh-44)
- ceh-58 (Homeobox domain-containing protein)
- ceh-74 (Homeobox domain-containing protein)
- ceh-82 (Homeobox domain-containing protein)
- ceh-88 (Homeobox domain-containing protein)

Genes expressed here: enriched, WBPaper00061340 (194):
F19G12.11, ptp-3, pfut-1, Y54E10BL.3, slc-17.1, Y102A11A.9, nssp-84, jbts-14, R01H2.8, ric-19, ZK287.1, mks-1, C43H6.6, ehs-1, Y97E10C.1, ttr-3, F59B10.2, vhp-1, unc-41, nhr-194, F32H2.7, hsp-16.48, kmo-2, F22B7.9, egl-21,
F54E4.3, R11G1.1, C02B10.3, K01D12.7, cle-1, tbcb-1, sbt-1, aqp-12, B0302.5, mksr-1, F01E11.3, gar-2, C33A12.4, his-35, picc-1, Y17G7B.22, T22E5.6, cest-26, F59F3.6, cfz-2, klp-6, ZC581.9, F55E10.5, cla-1, daf-19,
cert-1, rig-5, F32B5.1, F48E3.9, R10E11.5, nhr-15, B0222.15, ZK721.3, che-13, spp-2, npr-29, tent-5, W05H12.1, C04B4.4, igcm-4, T19D12.6, F59G1.4, gcy-28, R07E5.17, dylt-2, snt-1, zmp-5, K07C11.10, lec-3, clc-31,
B0563.6, glb-14, nssp-60, cls-1, nssp-35, Y53F4B.62, F49E12.8, clc-6, ZK757.2, sue-1, twk-17, casy-1, T23F2.3, lin-5, T28D6.4, C25B8.8, tppp-1, syd-1, C31H5.5, prp-6, msi-1, daf-10, ccep-290, D2096.6, marc-5,
C35E7.4, dhrr-1, egl-47, T03G11.10, elt-6, cdh-9, lin-2, xbx-4, rab-3, F22F4.5, tctn-1, ZK813.5, T19C3.3, nhr-213, gasr-8, bbln-1, T10B5.4, lntl-1, bbs-1, mfsd-6, F15G9.5, F53G12.4, tmem-218, tmem-231, F41E7.9,
tmem-138, hsp-16.41, T14B4.8, K08F8.7, arl-13, Y57G11B.6, mksr-2, magu-3, acr-12, K11H12.7, npr-33, nstp-10, drn-1, ZC132.11, cah-2, dsl-1, K05B2.2, C08G9.1, ugt-50, Y54G2A.26, ZC443.2, mfb-1, Y17D7B.10, mks-2, Y71G12B.31,
unc-53, H03A11.2, C44B11.6, hil-7, nhr-154, C33A12.3, glb-20, dyf-5, hot-6, C05E11.3, twk-13, cpx-1, F35A5.8, lfi-1, nphp-1, F13E6.2, T02G5.3, dhhc-11, pghm-1, F47G4.5, alr-1, F49C5.7, srp-6, cah-6, cfh-1,
arl-3, C04A11.1, R09A8.5, tmem-17, calf-1, tbc-7, fbxb-69, grd-12, tba-6, frm-8, xbx-1, F55G1.15, hsp-16.2, sdz-24, unc-1, lron-3, W01D2.3, F57B7.2, mks-5

Genes expressed here: enriched, WBPaper00061340; WBPaper00065841 (61):
- acc-3 (Acetylcholine-gated chloride channel subunit acc-3)
- amt-3 (Putative ammonium transporter 3)
- bbs-2 (BBSome complex member bbs-2)
- bbs-4 (BBSome complex member bbs-4)
- bbs-5 (BBSome complex member bbs-5)
- bbs-8 (Tetratricopeptide repeat protein 8)
- bbs-9 (Protein pthb1 homolog)
- C09D4.1 (putative MFS-type transporter C09D4.1)
- C14A11.5 (Death domain-containing protein)
- C27A2.8 (Protein sleepless)
- C54H2.4 (uncharacterized protein)
- che-11 (WD_REPEATS_REGION domain-containing protein)
- che-12 (Crescerin-like protein che-12)
- che-3 (Cytoplasmic dynein 2 heavy chain 1)
- dhs-17 (Retinol dehydrogenase 14)
- dyf-1 (Tetratricopeptide repeat protein 30 homolog)
- dyf-11 (TRAF3-interacting protein 1)
- dyf-13 (Intraflagellar transport protein 56 homolog)
- dyf-2 (WD repeat-containing protein dyf-2)
- dyf-3 (Clusterin-associated protein 1 homolog)
- dyf-6 (Intraflagellar transport protein 46 homolog)
- egl-18 (Putative transcription factor egl-18)
- ets-5 (ETS domain-containing protein;ETS domain-containing transcription factor ets-5)
- F09B12.5 (Low-density lipoprotein receptor-related protein 2)
- F31A3.5 (Serine/arginine repetitive matrix protein 1)
- F49E10.4 (Mitochondria-eating protein)
- F57B1.5 (MARVEL domain-containing protein)
- F58H1.5 (Conserved plasma membrane protein)
- ift-139 (Tetratricopeptide repeat protein 21 homolog)
- ift-20 (Intraflagellar transport protein 20 homolog)
- ift-74 (Intraflagellar transport protein 74 homolog)
- ift-81 (Intraflagellar transport protein 81 homolog)
- ifta-1 (Anaphase-promoting complex subunit 4-like WD40 domain-containing protein)
- ifta-2 (Intraflagellar transport associated protein 2)
- lag-2 (Protein lag-2)
- lgc-20 (Neurotransmitter-gated ion-channel ligand-binding domain-containing protein)
- lgc-57 (Glycine receptor subunit beta-type 4)
- lgc-58 (Ligand-Gated ion Channel)
- lhpp-1 (Phospholysine phosphohistidine inorganic pyrophosphate phosphatase)
- maph-9 (Protein maph-9)
- mec-9 (Kunitz/Bovine pancreatic trypsin inhibitor domain protein)
- mks-3 (Meckelin)
- mks-6 (C2 domain-containing protein)
- nphp-2 (ANK_REP_REGION domain-containing protein)
- nphp-4 (uncharacterized protein)
- nssp-7 (Activin_recp domain-containing protein)
- osm-1 (Intraflagellar transport protein osm-1)
- osm-12 (BBSome complex member bbs-7)
- osm-5 (Intraflagellar transport protein 88 homolog)
- osta-1 (Organic solute transporter alpha-like protein 1)
- rab-28 (Ras-related protein Rab-28)
- set-11 (SET domain-containing protein)
- sqr-1 (G-protein coupled receptors family 1 profile domain-containing protein;Putative G-protein coupled receptor F59B2.13)
- sup-12 (RRM domain-containing protein)
- tmem-107 (Transmembrane protein 107)
- unc-58 (Potassium channel domain-containing protein;Uncoordinated protein 58)
- wdr-60 (WD Repeat protein)
- Y57E12AR.1 (BPTI/Kunitz inhibitor domain-containing protein)
- ZC13.2 (uncharacterized protein)
- ZK1067.4 (Transmembrane protein 151 homolog)
- ZK1320.13 (Purkinje cell protein 4-like protein 1)

Genes expressed here: enriched, WBPaper00061340; WBPaper00061651; WBPaper00065841 (23):
- tbb-4 (Tubulin beta-4 chain)
- spe-46 (uncharacterized protein)
- Y97E10AL.1 (Protein stum homolog)
- F36H9.7 (UPAR/Ly6 domain-containing protein)
- C52G5.3 (uncharacterized protein)
- dyf-18 (Protein kinase domain-containing protein)
- twk-18 (TWiK family of potassium channels protein 18)
- twnk-1 (SF4 helicase domain-containing protein)
- AH9.6 (uncharacterized protein)
- F35D11.1 (Protein quiver)
- B0393.7 (EGF-like domain-containing protein)
- zchc-1A (Zinc finger C2HC domain-containing protein zchc-1A)
- twk-9 (Potassium channel domain-containing protein;TWiK family of potassium channels protein 9)
- nssp-72 (Neuropeptide-Like Protein)
- nssp-4 (uncharacterized protein)
- C45G9.11 (uncharacterized protein)
- D1081.6 (Carn_acyltransf domain-containing protein)
- F58H7.1 (Fibronectin type-III domain-containing protein)
- C01G5.25 (uncharacterized protein)
- klp-13 (Kinesin-like protein)
- che-10 (Rootletin)
- T05C12.11 (uncharacterized protein)
- tba-9 (Tubulin alpha chain)

Genes expressed here: enriched, WBPaper00061651 (8):
- secs-1 (O-phosphoseryl-tRNA(Sec) selenium transferase)
- nssp-44 (Neuropeptide-Like Protein)
- pgal-1 (putative peptidyl-alpha-hydroxyglycine alpha-amidating lyase pgal-1)
- K04C2.3 (Nucleoporin;Nucleoporin NUP35)
- F56C4.1 (uncharacterized protein)
- flp-24 (VPSAGDMMVRF-amide)
- nlp-101 (Neuropeptide-Like Protein)
- ser-7 (G-protein coupled receptors family 1 profile domain-containing protein)

Genes expressed here: enriched, WBPaper00065841 (98):
ckb-2, hhat-2, del-3, Y71H2AL.2, egl-6, nssp-51, H09F14.1, kin-32, mec-8, dmsr-6, lgc-19, C33B4.4, C18G1.1, F57F5.3, clec-89, ncx-4, Y11D7A.8, talp-3, F02A9.7, lon-2, lgc-9, C04E6.7, Y64G10A.7, F22B7.1, nhr-186,
ser-6, ptp-8, mgl-1, F54F12.2, R10H10.4, pbo-1, daf-7, F43H9.3, Y40C5A.4, lgc-46, dhs-26, F02C12.2, Y66A7A.7, F56F3.7, kcc-2, dmsr-2, mca-2, cyp-23A1, txt-12, cpna-1, srh-182, sol-1, fkh-8, fbxc-41, Y55F3BR.6,
srr-6, avr-15, W08A12.3, kal-1, nssp-50, C50C3.5, nssp-46, F47F2.3, F11C7.6, M03E7.1, nep-21, K09E4.4, dop-5, nssp-39, maf-1, T07D4.2, cat-6, dpy-19, srsx-19, T28A11.16, glt-4, clh-1, C06C3.3, R05G6.1, C52D10.10,
dop-3, lgc-10, C06C3.4, nspf-3, egl-36, cam-1, C09B8.8, plx-2, K06H7.1, nlp-68, F02A9.1, F56A11.4, F45H10.5, vab-1, C45G9.8, mgl-2, F43H9.4, T07F12.1, Y113G7B.11, ZK616.1, C45G9.12, Y73B6BL.270, T25B9.3

Structure: IL1DR
Inner labial neuron
Identifier: WBbt:0004737
Parent terms: is a IL1 neuron; is a head neuron; part of IL sensillum dorsal right; part of anterior ganglion (post)
